Organism: Homo sapiens
Source: Enrichr library Rare Diseases GeneRIF ARCHS4 Predictions
Set type: genes associated with a disease
Resource: https://www.ncbi.nlm.nih.gov/gene/about-generif

Genes (200):
UNC5A SEPTIN3 ASPNAT NRGN SCAMP5 NDRG4 IGSF8 SNCB TMEM151A APBB1 PPFIA3 RBFOX3 ATP2B2 SLC22A17 DNAJB2 OLFM1 SCN1B TUBB4A CNTNAP1 SLC8A2 SV2B GAS7 PTGDS PTPN5 NDRG2
STXBP1 BSN SNAP91 IQSEC3 ABCA2 GPRC5B KCNA2 TMEM235 PLEKHB1 ATP1A3 JPH3 HPCAL4 MAPT NRXN2 MAPK8IP1 KCNC1 CADM3 NCS1 SV2A CAMK2A GABRD MAG SPTBN4 SULT4A1 PACSIN1
HAPLN4 KCNH3 AGAP1 SLC6A17 CA11 RAB3A SYT1 EPB41L1 SCN2B CNP THRA SLC1A2 CPLX2 MAPRE3 ERMN PREPL SNPH MOG DBNDD2 RASGRF1 KCNS1 APLP1 CELF3 RAB6B TMEM151B
FAIM2 NCDN SNAP25 SEPTIN4 NFASC CALY CABP1 LMTK3 KCNT1 KCNJ4 B3GAT1 SPTBN2 CALM3 STX1B KIF1A KCNJ10 FAM163B ENO2 NYAP1 GALNT17 SYT11 TPPP CDK5R2 LGI3 SEPTIN8
MGAT5B NAPB GRIN1 GABBR1 ADGRB2 CASKIN1 SRCIN1 SYN2 NPTXR ADGRL1 RP5-1187M17.10 CERS1 BRSK1 NPTX1 DNM1 GDI1 SLC6A7 CHN1 BRSK2 CARNS1 DNAJC6 YWHAH SPTAN1 B4GAT1 TMEM59L
DIRAS1 AGAP2 KIAA0513 DLGAP1 MAP6D1 FBXL16 CPLX1 SLC6A1 SYN1 CLIP3 REEP2 PIANP CAMK2B KCNQ2 AK5 ADAM11 CHD5 NGEF SLC17A7 FAM131B GNAO1 RIMS3 MOBP DIRAS2 CHRM1
KIF5A SLC12A5 PHYHIP PPFIA4 RAPGEF4 ATP2B3 KNDC1 HAPLN2 PDZD4 PPP2R2C VSNL1 SYNGR1 SYP PSD MAST1 STX1A VAMP2 KLC2 PRKAR1B SEPTIN5 RUNDC3A MAPK8IP2 RPH3A HCN2 UNC13A
LYNX1 CAMKK2 MTURN KCNJ9 DOCK3 PEX5L PNMA8B MAP1A CLSTN3 PAQR6 MBP PHF24 IDS PRRT2 SEZ6L2 MAP3K10 DLG4 RAP1GAP CEND1 ADORA1 YWHAG STMN3 KIF3C ARHGEF4 SLC25A23

Gene set: Encephalopathy progressive optic atrophy
